# PMC8020666-pnas.2015855118.sd09.xlsx-LPS 4 Chimp DRSG lowerRes-Ensemble Gene Id IRF6

Organism: Homo sapiens
Source: Enrichr library Rummagene transcription factors
Set type: gene sets mined from supplementary tables of open-access papers
Resource: https://rummagene.com/

Genes (38):
ADM, ARFGAP3, ARRDC4, ASAP2, CD44, EBI3, FAM167B, GPR137B, IGSF3, IL18, IRS2, KIF23, LHFPL2, LIMS1, LMTK1, LONRF1, MAP4K4, MARVELD1, MISP3, NRG1, NT5C2, OLIG2, PLPP3, PPP1R35, PTAR1,
PTGER2, PTK2B, RALGAPA2, REC8, SEMA7A, SERPINB8, SLC11A1, ST6GALNAC2, SUCNR1, TP53BP2, TPST1, TRAF3IP2, ZNF267

Study: PMC8020666
